positive regulation of angiogenesis
Homo sapiens, Harmonizome dataset GO Biological Process Annotations 2023

Any process that activates or increases angiogenesis. (Gene Ontology, GO_0045766)

Link: http://amigo.geneontology.org/amigo/term/GO_0045766
Set type: biological process
Association: gene-biological process associations from curated gene annotations
Measurement: association by literature curation

Genes (120):
- PLCG1 (phospholipase C gamma 1)
- CHRNA7 (cholinergic receptor nicotinic alpha 7 subunit)
- EMC10 (ER membrane protein complex subunit 10)
- APELA (apelin receptor early endogenous ligand)
- CYP1B1 (cytochrome P450 family 1 subfamily B member 1)
- AGGF1 (angiogenic factor with G-patch and FHA domains 1)
- HK2 (hexokinase 2)
- JMJD8 (jumonji domain containing 8)
- RLN2 (relaxin 2)
- ETS1 (ETS proto-oncogene 1, transcription factor)
- IL1B (interleukin 1 beta)
- GAB1 (GRB2 associated binding protein 1)
- XBP1 (X-box binding protein 1)
- PRKCA (protein kinase C alpha)
- NODAL (nodal growth differentiation factor)
- KDR (kinase insert domain receptor)
- ANGPT4 (angiopoietin 4)
- FGF2 (fibroblast growth factor 2)
- VEGFD (vascular endothelial growth factor D)
- EMILIN2 (elastin microfibril interfacer 2)
- ANXA3 (annexin A3)
- RHOB (ras homolog family member B)
- HIF1A (hypoxia inducible factor 1 subunit alpha)
- VEGFB (vascular endothelial growth factor B)
- ISL1 (ISL LIM homeobox 1)
- MTDH (metadherin)
- HMGA2 (high mobility group AT-hook 2)
- GATA4 (GATA binding protein 4)
- STIM1 (stromal interaction molecule 1)
- JUP (junction plakoglobin)
- VEGFA (vascular endothelial growth factor A)
- CDH5 (cadherin 5)
- ITGA5 (integrin subunit alpha 5)
- ZNF304 (zinc finger protein 304)
- HSPB6 (heat shock protein family B (small) member 6)
- PIK3CD (phosphatidylinositol-4,5-bisphosphate 3-kinase catalytic subunit delta)
- TJP1 (tight junction protein 1)
- VEGFC (vascular endothelial growth factor C)
- SMOC2 (SPARC related modular calcium binding 2)
- SIRT6 (sirtuin 6)
- EMP2 (epithelial membrane protein 2)
- PDCD6 (programmed cell death 6)
- ANGPTL4 (angiopoietin like 4)
- CCR3 (C-C motif chemokine receptor 3)
- DLL1 (delta like canonical Notch ligand 1)
- TNFSF12 (TNF superfamily member 12)
- ECM1 (extracellular matrix protein 1)
- VASH2 (vasohibin 2)
- IL1A (interleukin 1 alpha)
- PKM (pyruvate kinase M1/2)
- NINJ1 (ninjurin 1)
- TWIST1 (twist family bHLH transcription factor 1)
- GARS1 (glycyl-tRNA synthetase 1)
- TMIGD2 (transmembrane and immunoglobulin domain containing 2)
- ITGB8 (integrin subunit beta 8)
- TEK (TEK receptor tyrosine kinase)
- AQP1 (aquaporin 1 (Colton blood group))
- RAPGEF3 (Rap guanine nucleotide exchange factor 3)
- RAMP2 (receptor activity modifying protein 2)
- PTGIS (prostaglandin I2 synthase)
- APLNR (apelin receptor)
- GDF2 (growth differentiation factor 2)
- GATA2 (GATA binding protein 2)
- NOS3 (nitric oxide synthase 3)
- GRN (granulin precursor)
- S100A1 (S100 calcium binding protein A1)
- BMPER (BMP binding endothelial regulator)
- LRG1 (leucine rich alpha-2-glycoprotein 1)
- THBS1 (thrombospondin 1)
- ANGPTL3 (angiopoietin like 3)
- HIPK2 (homeodomain interacting protein kinase 2)
- KLF4 (KLF transcription factor 4)
- PSG1 (pregnancy specific beta-1-glycoprotein 1)
- FGF1 (fibroblast growth factor 1)
- SPHK1 (sphingosine kinase 1)
- JAK1 (Janus kinase 1)
- HYAL1 (hyaluronidase 1)
- WNT5A (Wnt family member 5A)
- RRAS (RAS related)
- RUNX1 (RUNX family transcription factor 1)
- PGF (placental growth factor)
- CNTN1 (contactin 1)
- GATA6 (GATA binding protein 6)
- EMILIN1 (elastin microfibril interfacer 1)
- CTSH (cathepsin H)
- PDCL3 (phosducin like 3)
- EPHA1 (EPH receptor A1)
- FLT1 (fms related receptor tyrosine kinase 1)
- CHI3L1 (chitinase 3 like 1)
- HSPB1 (heat shock protein family B (small) member 1)
- MDK (midkine)
- PRKD2 (protein kinase D2)
- SFRP2 (secreted frizzled related protein 2)
- PRKCB (protein kinase C beta)
- CXCL8 (C-X-C motif chemokine ligand 8)
- SEMA5A (semaphorin 5A)
- PAK4 (p21 (RAC1) activated kinase 4)
- ADAM12 (ADAM metallopeptidase domain 12)
- ITGAX (integrin subunit alpha X)
- HMOX1 (heme oxygenase 1)
- AGO2 (argonaute RISC catalytic component 2)
- BTG1 (BTG anti-proliferation factor 1)
- SIRT1 (sirtuin 1)
- FOXC2 (forkhead box C2)
- CD34 (CD34 molecule)
- PIK3R6 (phosphoinositide-3-kinase regulatory subunit 6)
- FGF18 (fibroblast growth factor 18)
- MYDGF (myeloid derived growth factor)
- ZC3H12A (zinc finger CCCH-type containing 12A)
- TNN (tenascin N)
- BRCA1 (BRCA1 DNA repair associated)
- PRKD1 (protein kinase D1)
- SASH1 (SAM and SH3 domain containing 1)
- ITGB1 (integrin subunit beta 1)
- PDPK1 (3-phosphoinositide dependent protein kinase 1)
- FUT1 (fucosyltransferase 1 (H blood group))
- HIPK1 (homeodomain interacting protein kinase 1)
- ADM2 (adrenomedullin 2)
- CD40 (CD40 molecule)
- SERPINE1 (serpin family E member 1)
